Organism: Homo sapiens
Source: Enrichr library Jensen TISSUES
Set type: genes or proteins expressed in a tissue or cell type
Resource: http://tissues.jensenlab.org/

Genes (157):
ADCY3, AIF1, AKR1B1, ANK1, ANO1, AP1B1, ARHGEF10, ARSL, ARTN, ASIC1, ASIC2, ASIC3, ATF3, ATOH1, AVPR2, BCS1L, BDNF, BSN, CACNA1B, CACNA1H, CALB1, CALB2, CALM1, CALM2, CALM3,
CCK, CD40LG, CHL1, CNGA2, CNGA3, CNR1, CNTF, CNTNAP1, CRX, DAG1, DRGX, EDA, EGR2, ENO2, FA2H, FGF1, FGF2, FOS, GABRR1, GABRR2, GABRR3, GAL, GAP43, GARS1, GDAP1,
GDNF, GFAP, GFRA1, GJB1, GJD2, GLDN, GNAT3, GNB5, GRIA1, GRIA4, GRIK1, GRM6, GUCY2D, IARS1, IGF1, ISL1, JUN, KCNA1, KCNA2, KCNK18, KIF1B, KIRREL2, KNG1, LGALS4, LIF,
MAG, MALAT1, MAP1B, MBP, MPZ, MRGPRD, MTMR2, MYOM2, NAA50, NCAM1, NEFH, NEFM, NES, NEUROD1, NEUROG1, NEUROG2, NF1, NF2, NFASC, NGF, NGFR, NPS, NRG1, NRTN, NTF3,
NTF4, NTRK1, NTRK2, NTRK3, OMP, OPN4, OPRM1, P2RX2, P2RX3, P2RX4, PDE6B, PIEZO2, PLCB2, PMP22, PNPLA6, POU3F1, POU4F1, POU4F2, POU4F3, PRX, PSPN, PVALB, RCVRN, RGS7, RHO,
RNMT, RNPEP, ROBO2, S100B, SCN10A, SCN11A, SCN3A, SCN8A, SEMA3A, SHPK, SLC12A2, SLC12A5, SLC17A7, SLC17A8, SLC1A2, SLC1A7, SOX10, SOX2, SPTLC1, TAC1, TACR1, TMTC1, TRPA1, TRPM5, TRPM8,
TRPV1, TRPV2, TRPV3, TRPV4, TTR, VSX2, XK

Gene list: Peripheral_nerve
